PMC6658087 F5
Homo sapiens, Enrichr library PFOCR Pathways 2023

Study: PMC6658087
Set type: genes read from a pathway figure of a published paper
Resource: https://pfocr.wikipathways.org/

Genes (32):
- ABL2 (ABL proto-oncogene 2, non-receptor tyrosine kinase)
- ADRB3 (adrenoceptor beta 3)
- ANGPT1 (angiopoietin 1)
- BRCA1 (BRCA1 DNA repair associated)
- CD93 (CD93 molecule)
- EDN1 (endothelin 1)
- FCGR2B (Fc gamma receptor IIb)
- FOSL1 (FOS like 1, AP-1 transcription factor subunit)
- GATA2 (GATA binding protein 2)
- GJA1 (gap junction protein alpha 1)
- HIF1A (hypoxia inducible factor 1 subunit alpha)
- IFNG (interferon gamma)
- IKBKG (inhibitor of nuclear factor kappa B kinase regulatory subunit gamma)
- IL17A (interleukin 17A)
- IRAK3 (interleukin 1 receptor associated kinase 3)
- JAK2 (Janus kinase 2)
- LIF (LIF interleukin 6 family cytokine)
- MYC (MYC proto-oncogene, bHLH transcription factor)
- NFKBIA (NFKB inhibitor alpha)
- NFKBIZ (NFKB inhibitor zeta)
- NOS2 (nitric oxide synthase 2)
- PIK3CG (phosphatidylinositol-4,5-bisphosphate 3-kinase catalytic subunit gamma)
- POU2F1 (POU class 2 homeobox 1)
- REL (REL proto-oncogene, NF-kB subunit)
- SERPING1 (serpin family G member 1)
- SNAI1 (snail family transcriptional repressor 1)
- SP1 (Sp1 transcription factor)
- SYK (spleen associated tyrosine kinase)
- TNF (tumor necrosis factor)
- TP53 (tumor protein p53)
- VEGFC (vascular endothelial growth factor C)
- WT1 (WT1 transcription factor)
